Relations of Homo sapiens MLN in curated interaction databases, through Pathway Commons

MLN interacts with HNF4A (BIND) [PMID 14988562]; MLNR (HPRD) [PMID 11259768]; TMX2 (IntAct/BioGRID) [PMID 32296183]; TTC19 (IntAct/BioGRID) [PMID 32296183].